Organism: Candida dubliniensis CD36
Source: Gene Ontology annotations
Aspect: molecular function
Evidence codes: IEA electronic annotation

Genes annotated directly (1):
- CD36_71050: enables, IEA

GO term: 5'-(N(7)-methyl 5'-triphosphoguanosine)-[mRNA] diphosphatase activity
Catalysis of the reaction: a 5'-end (N2,N2,N7-trimethyl 5'-triphosphoguanosine)-ribonucleoside in mRNA + H2O = a 5'-end diphospho-ribonucleoside in mRNA + 2 H+ + N7-methyl-GMP. Can also use (N7-methyl 5'-triphosphoguanosine)-ribonucleoside in mRNA as a substrate.
Identifier: GO:0140932
Synonyms: m(7)GpppN m(7)GMP phosphohydrolase activity; m(7)GpppX diphosphatase activity; m(7)GpppX pyrophosphatase activity
Parent terms: is a pyrophosphatase activity
